Salmonella enterica subsp. enterica serovar Typhimurium str. LT2: curated Gene Ontology annotations (part 3 of 3)
Source: UniProt-GOA
Evidence codes: EXP inferred from experiment; IDA direct assay; IEP expression pattern; IGC genomic context; IGI genetic interaction; IMP mutant phenotype; IPI physical interaction; ISS sequence or structural similarity; TAS traceable author statement

nitrogen utilization (biological process, GO:0019740)
- glnA: involved in, IDA PMID:7727369

obsolete symbiont-mediated suppression of host TRAF-mediated signal transduction (biological process, GO:0039527)
- sopB: involved in, EXP PMID:27473656

pentose-phosphate shunt (biological process, GO:0006098)
- gnd: involved in, ISS

polysaccharide biosynthetic process (biological process, GO:0000271)
- rfbD: involved in, IDA PMID:12057193
- rmlA: involved in, IDA PMID:8382158
- rfbC: involved in, IDA PMID:17046787
- rfbB: involved in, ISS

positive chemotaxis (biological process, GO:0050918)
- recA: involved in, IMP PMID:25147953

positive regulation of DNA replication (biological process, GO:0045740)
- sopB: involved in, IDA PMID:21435037

positive regulation of DNA-templated transcription (biological process, GO:0045893)
- ompR: involved in, IMP (has input UniProtKB:Q8ZPP5) PMID:10633113
- crp: involved in, IEP PMID:9068635
- leuO: involved in, IEP PMID:22149171
- ssrB: involved in, IMP PMID:19126546
- crl (Sigma factor-binding protein Crl): involved in, IMP PMID:16707690
- fnr: involved in, IEP PMID:9068635

positive regulation of cellulose biosynthetic process (biological process, GO:2001008)
- crl: involved in, IMP PMID:16707690

positive regulation of interleukin-8 production (biological process, GO:0032757)
- sspH2: involved in, IDA PMID:23935490

positive regulation of nucleotide-binding oligomerization domain containing 1 signaling pathway (biological process, GO:0070430)
- sspH2: involved in, IMP PMID:23935490

positive regulation of organelle assembly (biological process, GO:1902117)
- pduM (Bacterial microcompartment assembly protein PduM): involved in, IMP PMID:22343294

positive regulation of plant-type hypersensitive response (biological process, GO:0034052)
- sspH2: involved in, IMP PMID:23935490

positive regulation of protein localization (biological process, GO:1903829)
- sctB1 (SPI-1 type 3 secretion system translocon protein SctB): involved in, ISS

positive regulation of protein secretion (biological process, GO:0050714)
- sctN2: involved in, IMP (has input UniProtKB:Q9FD10) PMID:24722491; involved in, IMP (has input UniProtKB:Q7BVH7) PMID:24722491

positive regulation of receptor clustering (biological process, GO:1903911)
- cheW: involved in, IMP PMID:25147953
- recA: involved in, IMP PMID:25147953

positive regulation of response to salt stress (biological process, GO:1901002)
- ygiW: involved in, IMP (occurs in macrophage) PMID:23302685

positive regulation of single-species biofilm formation (biological process, GO:1900192)
- ssrB: involved in, IMP PMID:26880544

potassium ion transmembrane transport (biological process, GO:0071805)
- trkH: involved in, ISS

proline transport (biological process, GO:0015824)
- putP: involved in, IDA PMID:1987118

propionate catabolic process (biological process, GO:0019543)
- prpD: involved in, IDA PMID:11294638
- prpC: involved in, IDA PMID:10482501
- acnA: involved in, IDA PMID:11294638
- prpB: involved in, IDA PMID:9006051; involved in, IMP PMID:10482501
- acnB: involved in, IMP PMID:11294638

protein autophosphorylation (biological process, GO:0046777)
- steC: involved in, IDA PMID:17645553

protein folding (biological process, GO:0006457)
- degP: involved in, ISS

protein homooligomerization (biological process, GO:0051260)
- glnA: involved in, IDA PMID:11329256; involved in, IDA PMID:2572586; involved in, IDA PMID:7727369

protein localization to Golgi apparatus (biological process, GO:0034067)
- sctE1: involved in, IMP (occurs in macrophage) PMID:22190682

protein quality control for misfolded or incompletely synthesized proteins (biological process, GO:0006515)
- degP: involved in, ISS

protein secretion (biological process, GO:0009306)
- sscA: involved in, IMP (has input UniProtKB:O84947) PMID:24090070

protein secretion by the type III secretion system (biological process, GO:0030254)
- sctE2: involved in, IDA PMID:11159962; involved in, IDA PMID:11567004
- sseB: involved in, IDA PMID:11567004
- steC: involved in, IDA PMID:17645553
- sspH2: involved in, ISS
- sopD2 (Secreted effector protein sopD2): involved in, IDA PMID:12535274
- sopD: involved in, IMP PMID:20185511
- pipB (Secreted effector protein PipB): involved in, IDA PMID:11918798
- sctB2: involved in, IDA PMID:11567004; involved in, IDA PMID:11159962
- slrP: involved in, ISS

protein ubiquitination (biological process, GO:0016567)
- sspH2: involved in, ISS
- sopA: involved in, IDA PMID:17076670
- slrP: involved in, IDA PMID:19690162

proteolysis (biological process, GO:0006508)
- degP: involved in, ISS

pyrimidine nucleobase catabolic process (biological process, GO:0006208)
- preA: involved in, ISS
- preT: involved in, ISS

regulation of bacterial-type flagellum-dependent cell motility (biological process, GO:1902021)
- recA: involved in, IMP PMID:25147953

regulation of bacterial-type flagellum-dependent cell motility by regulation of motor speed (biological process, GO:0071945)
- ycgR (Flagellar brake protein YcgR): involved in, IGI PMID:20346719

regulation of protein kinase activity (biological process, GO:0045859)
- sopB: involved in, IMP PMID:21435037

response to antibiotic (biological process, GO:0046677)
- aadA: involved in, IMP PMID:26527143

response to oxidative stress (biological process, GO:0006979)
- degP: involved in, ISS

response to temperature stimulus (biological process, GO:0009266)
- degP: involved in, ISS

stress response to acid chemical (biological process, GO:0097532)
- ygiW: involved in, IMP (occurs in macrophage) PMID:23302685

symbiont entry into host (biological process, GO:0044409)
- hilD (Transcriptional regulator HilD): involved in, IMP PMID:28704543

symbiont-mediated perturbation of host Rab small GTPase signal transduction (biological process, GO:0141127)
- sifA: involved in, IMP (has input UniProtKB:P11279) PMID:18787122

symbiont-mediated perturbation of host immune response (biological process, GO:0052553)
- sspH2: involved in, EXP PMID:23935490

symbiont-mediated perturbation of host microtubule cytoskeleton (biological process, GO:0141028)
- sifA: involved in, IDA PMID:18996344

symbiont-mediated perturbation of host small GTPase-mediated signal transduction (biological process, GO:0044082)
- sifA: involved in, IDA PMID:18996344

symbiont-mediated perturbation of host vacuole organization (biological process, GO:0044075)
- sopB: involved in, EXP PMID:15981456

symbiont-mediated suppression of host innate immune response (biological process, GO:0052170)
- dalS: involved in, IDA PMID:22418438; involved in, IMP PMID:25425233
- STM1636: involved in, IGC PMID:25425233
- STM1635: involved in, IGC PMID:25425233
- ssrB: involved in, IMP PMID:22418438
- STM1634: involved in, IGC PMID:25425233

symbiont-mediated suppression of host reactive oxygen species generation (biological process, GO:0141083)
- sopB: involved in, EXP PMID:27473656

tetrahydrofolate biosynthetic process (biological process, GO:0046654)
- pabB: involved in, ISS
- pabA: involved in, ISS

thiamine biosynthetic process (biological process, GO:0009228)
- thiC: involved in, IDA PMID:18686975

tricarboxylic acid cycle (biological process, GO:0006099)
- acnA: involved in, IDA PMID:11294638
- acnB: involved in, IMP PMID:11294638

ATP-binding cassette (ABC) transporter complex (cellular component, GO:0043190)
- cbiN: part of, IDA PMID:16352848
- cbiO: part of, IDA PMID:16352848
- cbiM: part of, IDA PMID:16352848
- cbiQ: part of, IDA PMID:16352848

ATP-binding cassette (ABC) transporter complex, transmembrane substrate-binding subunit-containing (cellular component, GO:0035796)
- dalS: part of, IDA PMID:22418438
- STM1636: part of, IGC PMID:22418438
- STM1635: part of, IGC PMID:22418438
- STM1634: part of, IGC PMID:22418438

Gram-negative-bacterium-type cell wall (cellular component, GO:0009276)
- pbgA: located in, IDA PMID:25856753
- wecA: located in, ISS

bacterial microcompartment (cellular component, GO:0031469)
- pduB (Bacterial microcompartment shell protein PduB): located in, EXP PMID:12923081; located in, EXP PMID:27063436
- pduT (Bacterial microcompartment shell protein PduT): located in, EXP PMID:12923081
- pduD: located in, EXP PMID:11844753; located in, EXP PMID:10498708; located in, EXP PMID:21821773
- eutE: located in, EXP PMID:27450681
- pduN (Bacterial microcompartment shell vertex protein PduN): located in, EXP PMID:21239588
- eutM: located in, EXP PMID:27063436
- pduA (Bacterial microcompartment shell protein PduA): located in, EXP PMID:24747050; located in, EXP PMID:27063436; located in, EXP PMID:28585808
- pduQ: located in, EXP PMID:12923081
- pduU (Bacterial microcompartment shell protein PduU): located in, EXP PMID:12923081; located in, EXP PMID:27063436
- pduL (Phosphate propanoyltransferase): located in, EXP PMID:25962918
- eutS: located in, EXP PMID:22428024; located in, EXP PMID:27450681; located in, EXP PMID:27063436
- pduE: located in, EXP PMID:11844753; located in, EXP PMID:21821773; located in, EXP PMID:10498708
- eutK: located in, EXP PMID:27063436
- pduH: located in, EXP PMID:12923081
- pduG: located in, EXP PMID:12923081
- pduK (Bacterial microcompartment shell protein PduK): located in, EXP PMID:12923081
- eutN: located in, ISS
- pduC: located in, EXP PMID:12923081; located in, EXP PMID:27063436; located in, EXP PMID:11844753
- pduJ (Bacterial microcompartment shell protein PduJ): located in, EXP PMID:24747050; located in, EXP PMID:12923081
- eutL: located in, EXP PMID:27063436
- pduS: located in, EXP PMID:20656910
- pduP (Propanal dehydrogenase (CoA-propanoylating)): located in, EXP PMID:27063436; located in, EXP PMID:26283792; located in, EXP PMID:20308536
- pduM: located in, EXP PMID:22343294
- eutC: located in, EXP PMID:27450681; located in, EXP PMID:22428024; located in, EXP PMID:27063436

cell outer membrane (cellular component, GO:0009279)
- sctC1: located in, EXP PMID:9786184; located in, EXP PMID:27974800
- sadA (Autotransporter adhesin SadA): located in, EXP PMID:21859856
- pagP: located in, IDA PMID:11013210
- dolP (Outer membrane lipoprotein DolP): located in, EXP PMID:30201701
- lptM (LPS-assembly lipoprotein LptM): located in, ISS
- tsx (Nucleoside-specific channel-forming protein Tsx): located in, EXP PMID:9043137
- invH (SPI-1 type 3 secretion system pilotin): located in, EXP PMID:9680224; located in, EXP PMID:9786184

cell periphery (cellular component, GO:0071944)
- sopB: located in, IMP PMID:21435037

cell surface (cellular component, GO:0009986)
- sctF2 (SPI-2 type 3 secretion system needle filament protein): located in, ISS
- sctE2: located in, IDA PMID:11567004; located in, IDA PMID:11159962
- sseB: located in, IDA PMID:11567004
- sadA: located in, EXP PMID:21859856
- sctB2: located in, IDA PMID:11567004; located in, IDA PMID:11159962
- sctF1: located in, EXP PMID:12754250

cytoplasm (cellular component, GO:0005737)
- nhoA: located in, EXP PMID:7889864; located in, EXP PMID:1569093
- sctE2: located in, IDA PMID:24090070
- amyA: located in, ISS
- ompR: located in, ISS
- glnG (DNA-binding transcriptional regulator NtrC): located in, ISS
- rluD: located in, ISS
- glnA: located in, ISS
- sdhE (FAD assembly factor SdhE): located in, ISS
- waaZ (Probable 3-deoxy-manno-octulosonic acid transferase): located in, ISS
- sctL2: located in, EXP PMID:24722491
- dnaN (Beta sliding clamp): located in, ISS
- araC (Arabinose operon regulatory protein): located in, ISS
- gdhA: located in, ISS
- glnL: located in, ISS
- udp: located in, ISS
- cheB: located in, ISS
- metC: located in, ISS
- trmJ: located in, ISS
- ssrB: located in, IDA PMID:15491370; located in, IDA PMID:20660761
- ubiK (Ubiquinone biosynthesis accessory factor UbiK): located in, EXP PMID:21554724
- nadB: located in, ISS
- hemN: located in, ISS
- nrdG: located in, ISS
- tyrR (HTH-type transcriptional regulatory protein TyrR): located in, ISS
- copA (Copper-exporting P-type ATPase): located in, ISS
- dcp (Dipeptidyl carboxypeptidase): located in, ISS
- sctN1: located in, EXP PMID:28283062
- suhB: located in, ISS
- ampD: located in, ISS
- sctL1 (SPI-1 type 3 secretion system stator protein): located in, EXP PMID:28283062
- yigI: located in, ISS
- slyA (Transcriptional regulator SlyA): located in, EXP PMID:8544813
- sctN2: located in, EXP PMID:24722491
- ahpC: located in, ISS

cytoplasmic side of membrane (cellular component, GO:0098562)
- putA: located in, IDA (existence overlaps cellular response to proline) PMID:9098084

cytosol (cellular component, GO:0005829)
- sseB: located in, IDA PMID:24722491

efflux pump complex (cellular component, GO:1990281)
- tolC: part of, IDA PMID:24960027
- mdtA: part of, IDA PMID:24960027

enterobactin synthetase complex (cellular component, GO:0009366)
- entD: part of, ISS

ethanolamine ammonia-lyase complex (cellular component, GO:0009350)
- eutB: part of, IDA PMID:1550360
- eutC: part of, IDA PMID:1550360

ethanolamine degradation polyhedral organelle (cellular component, GO:0031471)
- eutQ: located in, IPI with UniProtKB:P41791 PMID:27063436
- eutM: located in, IDA PMID:27063436
- eutS: located in, IDA PMID:27063436
- eutK: located in, IDA PMID:27063436
- eutL: located in, IDA PMID:27063436
- eutB: located in, IPI with UniProtKB:P19265 PMID:1550360
- eutC: located in, IMP PMID:22428024; located in, IMP PMID:27063436

extracellular region (cellular component, GO:0005576)
- sctB1: located in, EXP PMID:7608068; located in, EXP PMID:10972831
- sctF2: located in, ISS
- sctE2: located in, EXP PMID:11159962; located in, EXP PMID:11567004; located in, IDA PMID:24090070
- sseB: located in, EXP PMID:11567004
- sseK1: located in, EXP PMID:25972862; located in, EXP PMID:15322005
- sseK2: located in, EXP PMID:15322005
- steC: located in, EXP PMID:17645553
- fliC: is active in, IDA PMID:14625549
- sseI (Secreted effector protein SseI): located in, EXP PMID:10861017
- sopD2: located in, EXP PMID:12535274
- sctE1: located in, EXP PMID:10972831; located in, EXP PMID:10972796; located in, EXP PMID:17768243
- pipB: located in, EXP PMID:11918798
- sctB2: located in, EXP PMID:11567004; located in, EXP PMID:11159962
- sctF1: located in, EXP PMID:12754250
- sopA: located in, ISS

host cell (cellular component, GO:0043657)
- sseK2: part of, IDA PMID:15322005
- steC: located in, IDA PMID:17645553
- pipB: located in, IDA PMID:11918798

host cell Golgi apparatus (cellular component, GO:0044177)
- sseK2: located in, EXP PMID:28069818

host cell cytoplasm (cellular component, GO:0030430)
- ssaQ: located in, IMP PMID:24722491
- sctL2: located in, IMP PMID:24722491
- steC: located in, EXP PMID:17645553
- sseI: located in, EXP PMID:19956712; located in, EXP PMID:10861017
- sctN2: located in, IMP PMID:24722491
- slrP: located in, IDA PMID:20335166

host cell cytosol (cellular component, GO:0044164)
- sseK1: part of, IDA PMID:15322005
- sopD: located in, IDA PMID:12535274

host cell endoplasmic reticulum (cellular component, GO:0044165)
- slrP: located in, IDA PMID:20335166

host cell endosome (cellular component, GO:0044174)
- sseJ: located in, IMP PMID:19887681; located in, IMP PMID:22740689

host cell membrane (cellular component, GO:0033644)
- sctB1: located in, EXP PMID:23544147
- sseJ: located in, IMP PMID:22740689
- ssaQ: located in, IMP PMID:24722491
- sctL2: located in, IMP PMID:24722491
- sopD2: located in, IDA PMID:12535274
- sopD: located in, IDA PMID:17696999
- sctE1: located in, EXP PMID:10972831; located in, EXP PMID:23544147; located in, EXP PMID:10972796
- pipB: located in, EXP PMID:12864852
- sctN2: located in, IMP PMID:24722491

host cell plasma membrane (cellular component, GO:0020002)
- sopD2: located in, EXP PMID:12535274

membrane (cellular component, GO:0016020)
- entD: located in, ISS

outer membrane-bounded periplasmic space (cellular component, GO:0030288)
- degP: located in, ISS

periplasmic space (cellular component, GO:0042597)
- ugpB (sn-glycerol-3-phosphate-binding periplasmic protein UgpB): located in, ISS
- dalS: located in, EXP PMID:22418438
- oppA (Periplasmic oligopeptide-binding protein OppA): located in, EXP PMID:2821267; located in, EXP PMID:3525163
- cueO (Multicopper oxidase CueO): located in, ISS
- aphA (Class B acid phosphatase): located in, EXP PMID:6256351
- rbsB (Ribose import binding protein RbsB): located in, ISS
- gsiB (Glutathione-binding protein GsiB): located in, ISS
- proX (Glycine betaine/proline betaine-binding periplasmic protein): located in, ISS
- malE (Maltose/maltodextrin-binding periplasmic protein): located in, ISS
- thiB (Thiamine-binding periplasmic protein): located in, ISS
- zraP (Signaling pathway modulator ZraP): located in, ISS
- gltI (Glutamate/aspartate import solute-binding protein): located in, ISS
- argT (Lysine/arginine/ornithine-binding periplasmic protein): located in, EXP PMID:6273842

pilus (cellular component, GO:0009289)
- fimH (Type 1 fimbrin D-mannose specific adhesin): located in, ISS

plasma membrane (cellular component, GO:0005886)
- oppC (Oligopeptide transport system permease protein OppC): located in, EXP PMID:2821267; located in, EXP PMID:1738314
- thiP (Thiamine transport system permease protein ThiP): located in, ISS
- zntB: located in, EXP PMID:12486076
- flk (Flagellar regulator Flk): located in, EXP PMID:16629666
- eamB (Cysteine/O-acetylserine efflux protein): located in, ISS
- gsiC (Glutathione transport system permease protein GsiC): located in, ISS
- hisQ (Histidine/lysine/arginine/ornithine transport system permease protein HisQ): located in, EXP PMID:1733937; located in, EXP PMID:2033074
- melB (Melibiose permease): located in, EXP PMID:34341464; located in, EXP PMID:24389923
- uhpC (Membrane sensor protein UhpC): located in, ISS
- gsiD (Glutathione transport system permease protein GsiD): located in, ISS
- apbE: located in, EXP PMID:10572132; located in, EXP PMID:9473043
- waaC: located in, ISS
- hisP (Histidine/lysine/arginine/ornithine transport ATP-binding protein HisP): located in, EXP PMID:2033074
- envZ: located in, ISS
- corA (Magnesium transport protein CorA): located in, EXP PMID:2548999; located in, EXP PMID:8314774
- sirB2 (Protein SirB2): located in, ISS
- citS (Citrate/sodium symporter): located in, ISS
- uhpB: located in, ISS
- aroP (Aromatic amino acid transport protein AroP): located in, ISS
- mgtB (Magnesium-transporting ATPase, P-type 1): located in, EXP PMID:8226755; located in, EXP PMID:2548999
- alx (Manganese exporter Alx): located in, ISS
- lldP (L-lactate permease): located in, ISS
- mgtA: located in, EXP PMID:2548999
- thrP (Threonine/serine transporter ThrP): located in, ISS
- proV: located in, ISS
- yedE (Probable transporter YedE): located in, ISS
- oppD (Oligopeptide transport ATP-binding protein OppD): located in, EXP PMID:2821267
- uhpT (Hexose-6-phosphate:phosphate antiporter): located in, ISS
- rfc (O-antigen polymerase): located in, ISS
- pbgA: located in, EXP PMID:25856753
- ugpA (sn-glycerol-3-phosphate transport system permease protein UgpA): located in, ISS
- mdtM (Multidrug resistance protein MdtM): located in, ISS
- mglA (Galactose/methyl galactoside import ATP-binding protein MglA): located in, EXP PMID:3924896
- oppF (Oligopeptide transport ATP-binding protein OppF): located in, EXP PMID:2651120
- putP: located in, ISS
- pnuC (Nicotinamide riboside transporter PnuC): located in, ISS
- malF (Maltose/maltodextrin transport system permease protein MalF): located in, ISS
- ppx: located in, ISS
- copA: located in, ISS
- oppB (Oligopeptide transport system permease protein OppB): located in, EXP PMID:1738314; located in, EXP PMID:2821267
- ssrA: located in, IDA PMID:15491370
- mglC (Galactose/methyl galactoside import permease protein MglC): located in, EXP PMID:3924896
- entD: located in, ISS
- brnQ (Branched-chain amino acid permease BrnQ): located in, ISS
- gdx (Guanidinium exporter): located in, ISS
- ulaA (Ascorbate-specific PTS system EIIC component): located in, ISS
- malG (Maltose/maltodextrin transport system permease protein MalG): located in, ISS
- leuE (Leucine efflux protein): located in, ISS
- zraS: located in, ISS
- hisM (Histidine/lysine/arginine/ornithine transport system permease protein HisM): located in, EXP PMID:2033074; located in, EXP PMID:1733937
- sdhA: located in, ISS
- bioP (Biotin transporter): located in, ISS
- sadB (Inner membrane lipoprotein SadB): located in, EXP PMID:24369174
- proW (Glycine betaine/proline betaine transport system permease protein ProW): located in, ISS
- fhuB (Iron(3+)-hydroxamate import system permease protein FhuB): located in, ISS
- ugpE (sn-glycerol-3-phosphate transport system permease protein UgpE): located in, ISS
- gsiA (Glutathione import ATP-binding protein GsiA): located in, ISS
- feoB (Fe(2+) transporter FeoB): located in, ISS

propanediol degradation polyhedral organelle (cellular component, GO:0031472)
- pduV (Propanediol utilization protein PduV): located in, IPI with UniProtKB:P0A1D1 PMID:25646976
- pduB: located in, IDA PMID:27063436; located in, IDA PMID:12923081
- pduT: located in, IDA PMID:12923081
- pduD: located in, IDA PMID:12923081
- pduO (Corrinoid adenosyltransferase PduO): located in, IDA PMID:12923081
- pduN: located in, IDA PMID:21239588
- pduA: located in, IDA PMID:27063436; located in, IDA PMID:12923081
- pduQ: located in, IDA PMID:23077559
- pduU: located in, IDA PMID:27063436; located in, IDA PMID:12923081
- pduE: located in, IDA PMID:12923081
- pduH: located in, IDA PMID:12923081
- pduG: located in, IDA PMID:12923081
- pduK: located in, IDA PMID:12923081
- pduC: located in, IDA PMID:27063436; located in, IDA PMID:12923081
- pduJ: located in, IDA PMID:27063436; located in, IDA PMID:12923081
- pduS: located in, IDA PMID:20656910
- pduP: located in, IDA PMID:27063436; located in, IDA PMID:12923081
- pduM: located in, IDA PMID:22343294

protein-DNA complex (cellular component, GO:0032993)
- crp: part of, IMP PMID:9068635
- leuO: part of, IPI with RefSeq:NC_016856.1 PMID:22149171
- fur: part of, IMP PMID:20593029
- fnr: part of, IMP PMID:9068635
- yefM: part of, IMP PMID:15743936

symbiont-containing vacuole (cellular component, GO:0020003)
- sopB: located in, IDA PMID:21435037

type III protein secretion system complex (cellular component, GO:0030257)
- sctC1: part of, IMP PMID:10944190
